# ZNF14 (zinc finger protein 14)

Organism: Homo sapiens
Source: ChEA3 tissue library, osteoblast
Content: genes co-expressed with the factor in samples of this tissue

Co-expressed genes (300):
EXOC8, ZNF613, COP1, ASB7, IFT70B, PARG, ZBTB11, SLC39A9, RP11-113D6.10, TMTC3, LINS1, KDM5B, ZNF148, LEMD3, ZFP30, RELCH, ZNF221, TRIM13, ABHD17B, TM9SF2, PTAR1, RLF, ZXDB, FBXO28, ZSCAN20,
CCNT1, MICU3, GNA13, FRS2, WDR47, GPATCH2L, TMED7, MED13, ZBTB41, UBR1, GAPVD1, DHX32, BAG5, ZNF136, ZBTB6, KLHL9, NUFIP2, RSBN1, TNKS2, ZNF140, SLC30A6, ZBTB34, LTN1, CEP350, KLHL28,
RAB3GAP2, MACO1, ZNF322, ZNF433, CUL5, ITCH, MIER3, ZNF134, PCNX1, CASD1, UBE3A, ZXDA, SCAMP1, ZMYM2, CRYBG3, MTDH, HAPSTR1, RO60, ZNF112, DNAJC3, SMARCAD1, FBXO42, ZNF845, ZNF551, HEATR5B,
IFT70A, ZNF132, MFAP3, CLTC, ZNF304, ARFGEF1, USP38, MORC3, ZNF616, DENND4C, ARFIP1, TRIM23, ZNF627, ZNF518A, VPS50, ATP7A, MKLN1, WASHC4, ZKSCAN2, RP11-701H24.9, NBAS, RNF139, ZNF12, CAND1, TTC21B,
ZKSCAN4, BBS12, FAT1, ZNF398, ZMYM5, TET2, BRWD1, ARMCX5, ATAD2B, HECTD1, PRDM10, BTBD7, UBR3, SKIC3, MIB1, EIF2AK3, DCUN1D4, KDM5A, SLC22A16, TAS2R14, ZNF510, ZNF776, MAPK1, ZNF624, PIK3R4,
DMXL1, ASTE1, SMAD4, DDI2, IQGAP1, EXOC1, TOGARAM1, FNDC3B, SNX14, ZNF81, ARFGEF2, OTULIN, RLIM, ZBTB33, CHD9, SLC35A5, SEC31A, ZNF484, CHM, INO80D, ZNF615, USP34, ARID2, TRAPPC8, ZNF17,
COG3, ATL3, LNPEP, RAP2A, TRIP12, VCPIP1, SNX13, PIK3CA, FASTKD2, MAPK14, SMAD5, RBM12B, MSANTD4, UBR2, HCFC2, SOCS6, ZYG11B, MAN1A2, BNIP2, ZBTB1, PLEKHA8, DNAJB14, ZNF75D, ZNF879, RNMT,
ZNF24, DNAJC13, ZNF780B, CAMSAP2, BIRC6, SBNO1, ASB8, TAOK1, ARMC8, FAM185A, ZNF407, ZNF623, NAA30, TXNRD3, MYO9A, ACAP2, PIKFYVE, ZNF518B, KBTBD7, SPTLC1, TRAPPC11, BCAT1, ZNF813, FBXO21, SNRK,
USP24, ZBED8L, ESYT2, RALGAPA1, RICTOR, DENND1B, ZZZ3, SETX, TMEM181, KLHDC10, MFSD8, MTMR7, SLC71A1, SOS2, REST, PGGT1B, ZSCAN23, ZBTB14, DMXL2, FER, CSNK1A1, LMBRD2, ATG2B, STAM2, ZNF525,
SLC9A6, ZNF420, ZNF573, CDYL, ZNF236, ZNF800, OPA1, ANKRD12, LNX2, NSUN3, DICER1, FOXN2, GOLGA2P11, RANBP2, PIGN, ZNF491, SLC30A7, S100PBP, MAP3K2, ZNF570, FBXO38, ZNF354C, TNKS, KDM7A, BRD10,
CMTM6, MYNN, FOCAD, STT3B, FBXL4, VIPAS39, ZNF823, USP9X, TMX2P1, AKAP9, ATF2, ZNF836, ASCC3, ELMOD2, KCNIP4, WDR7, UBE4A, LMBR1, PANX1, KLHL8, TBC1D23, AFF4, TECRL, HMBOX1, ACSM6,
LCA5, PDS5A, FRYL, EPRS1, DOCK7, FBXO30, FBXW11, ZMYM4, ZBTB10, GJA1, TMED10, RP11-484L7.2, ZNF417, ANKIB1, WDFY3, ICE1, MTMR9, RGPD8, ZFYVE9, EXOC5, OSBPL8, COPB1, CASK, RAPGEF6, ZNF644
